long QT syndrome 1
Mus musculus, Rat Genome Database disease ontology annotations

A long QT syndrome that has material basis in dominant inheritance of mutation in the KCNQ1 gene on chromosome 11p15.5-p15.4.

Identifier: DOID:0110644
Synonyms: long QT syndrome, LQT1 subtype; long QT syndrome type 1; LQT1; LQT1 subtype; ventricular fibrillation with prolonged QT interval
Parent terms: is a autosomal dominant disease; is a digenic disease; is a long QT syndrome
Evidence codes: IAGP association of genotype and phenotype; ISO sequence orthology

Genes annotated directly (17):
- Kcne1 (potassium voltage-gated channel, Isk-related subfamily, member 1): ISO from ClinVar PMID:10400998; ISO from ClinVar PMID:15051636
- Kcnh2 (potassium voltage-gated channel, subfamily H (eag-related), member 2): ISO from ClinVar PMID:10086971
- Snta1 (syntrophin, acidic 1): ISO from ClinVar PMID:22584458
- Calm2 (calmodulin 2): ISO from ClinVar PMID:11569915; ISO from ClinVar PMID:17576681; ISO from ClinVar PMID:23388215
- Kcnq1 (potassium voltage-gated channel, subfamily Q, member 1): IAGP from MouseDO; ISO from ClinVar PMID:10024302; ISO from ClinVar PMID:31729605 | susceptibility, ISO from OMIM
- Scn5a (sodium channel, voltage-gated, type V, alpha): ISO from ClinVar PMID:10200053; ISO from ClinVar PMID:26916278
- Cacna1c (calcium channel, voltage-dependent, L type, alpha 1C subunit): ISO from ClinVar PMID:15863612
- Ptpn11 (protein tyrosine phosphatase, non-receptor type 11): ISO from ClinVar PMID:14644997
- Slc2a2 (solute carrier family 2 (facilitated glucose transporter), member 2): ISO from ClinVar PMID:11810292
- Cav3 (caveolin 3): ISO from ClinVar PMID:25741868
- Kcnj2 (potassium inwardly-rectifying channel, subfamily J, member 2): ISO from ClinVar PMID:11371347
- Kcnq1ot1 (KCNQ1 overlapping transcript 1): ISO from ClinVar PMID:12402336
- Snrpe (small nuclear ribonucleoprotein E): ISO from ClinVar PMID:25741868
- Akap9 (A kinase anchor protein 9): ISO from ClinVar PMID:25741868
- Ank2 (ankyrin 2, brain): ISO from ClinVar PMID:23861362
- Calm3 (calmodulin 3): ISO from ClinVar PMID:11569915; ISO from ClinVar PMID:17576681
- Braf (B-Raf proto-oncogene, serine/threonine kinase): ISO from ClinVar PMID:25741868
